Disease: Thrombocythemia 2
Species: Homo sapiens
Database: Rat Genome Database disease ontology annotations
Identifier: DOID:9007879
Synonyms: THCYT2
Parent terms: is a thrombocytosis
Evidence codes: IAGP association of genotype and phenotype

Genes annotated directly (2):
- MPL (MPL proto-oncogene, thrombopoietin receptor): IAGP from OMIM; IAGP from ClinVar PMID:14764528; IAGP from ClinVar PMID:25741868; 1 more
- MT-TK (mitochondrially encoded tRNA lysine): IAGP from ClinVar PMID:12784281
